Organism: Macaca mulatta
Source: Gene Ontology annotations
Aspect: biological process
Evidence codes: IBA biological aspect of ancestor; IEA electronic annotation

Genes annotated directly: involved in, IEA; IBA (7):
- PIK3CA (phosphatidylinositol-4,5-bisphosphate 3-kinase catalytic subunit alpha)
- PIK3CD (phosphatidylinositol-4,5-bisphosphate 3-kinase catalytic subunit delta)
- PIK3C3 (phosphatidylinositol 3-kinase catalytic subunit type 3)
- PIK3C2B (phosphatidylinositol-4-phosphate 3-kinase catalytic subunit type 2 beta)
- PIK3C2A (phosphatidylinositol-4-phosphate 3-kinase catalytic subunit type 2 alpha)
- PIK3C2G (phosphatidylinositol-4-phosphate 3-kinase catalytic subunit type 2 gamma)
- PIK3CB (phosphatidylinositol-4,5-bisphosphate 3-kinase catalytic subunit beta)

Genes annotated directly: involved in, IBA; IEA (4):
- MTMR14 (myotubularin related protein 14)
- PIK3CG (phosphatidylinositol-4,5-bisphosphate 3-kinase catalytic subunit gamma)
- PLCG1 (phospholipase C gamma 1)
- PLCG2 (phospholipase C gamma 2)

Genes annotated directly: involved in, IBA (11):
- PI4KB (phosphatidylinositol 4-kinase beta)
- PLCB4 (phospholipase C beta 4)
- PLCE1 (phospholipase C epsilon 1)
- PLCH2 (phospholipase C eta 2)
- PLCB1 (phospholipase C beta 1)
- PLCL1 (phospholipase C like 1 (inactive))
- PLCB3 (phospholipase C beta 3)
- PLCB2 (phospholipase C beta 2)
- PLCL2 (phospholipase C like 2)
- PI4KA (phosphatidylinositol 4-kinase alpha)
- PLCH1 (phospholipase C eta 1)

GO term: phosphatidylinositol-mediated signaling
The series of molecular signals in which a cell uses a phosphatidylinositol-mediated signaling to convert a signal into a response. Phosphatidylinositols include phosphatidylinositol (PtdIns) and its phosphorylated derivatives.
Identifier: GO:0048015
Synonyms: phosphatidylinositol-mediated signal transduction; phosphatidylinositol-mediated signalling; phosphoinositide-mediated signaling; phosphoinositide-mediated signalling
Parent terms: is a intracellular signal transduction
